microRNA set: CTD-2313N18.5
Species: Homo sapiens
Database: miEAA, NPInter mature

microRNAs (14):
hsa-miR-7153-5p hsa-miR-503-3p hsa-miR-15b-5p hsa-miR-328-3p hsa-miR-34a-3p hsa-miR-146b-5p hsa-miR-542-3p hsa-miR-216a-3p hsa-miR-338-3p hsa-miR-146a-3p hsa-miR-16-1-3p hsa-miR-195-3p hsa-miR-424-5p hsa-miR-497-3p
